microRNA set: glutamine transport (GO:0006868)
Species: Homo sapiens
Database: miEAA, GO Annotations indirect mature

microRNAs (463):
hsa-miR-323a-5p, hsa-miR-6124, hsa-miR-6880-5p, hsa-miR-4423-5p, hsa-miR-550a-5p, hsa-miR-4457, hsa-miR-374b-5p, hsa-miR-6857-5p, hsa-miR-365a-5p, hsa-miR-3689b-3p, hsa-miR-125a-5p, hsa-miR-4701-5p, hsa-miR-6779-5p, hsa-miR-181d-5p, hsa-miR-335-3p, hsa-miR-7154-3p, hsa-miR-4691-5p, hsa-miR-570-5p, hsa-miR-6847-3p, hsa-miR-764, hsa-miR-4279, hsa-miR-2681-3p, hsa-miR-5692b, hsa-miR-1226-3p, hsa-miR-4721,
hsa-miR-5006-3p, hsa-miR-6736-3p, hsa-miR-329-5p, hsa-miR-24-1-5p, hsa-let-7i-5p, hsa-miR-181a-5p, hsa-miR-30b-3p, hsa-miR-1227-3p, hsa-miR-124-3p, hsa-miR-106a-3p, hsa-miR-4789-5p, hsa-miR-1304-3p, hsa-miR-548ay-3p, hsa-miR-3913-5p, hsa-miR-212-3p, hsa-miR-519d-5p, hsa-miR-4778-3p, hsa-miR-4755-3p, hsa-miR-371a-5p, hsa-miR-3929, hsa-miR-6829-3p, hsa-miR-3194-5p, hsa-miR-548s, hsa-miR-5010-3p, hsa-miR-640,
hsa-miR-607, hsa-miR-320c, hsa-miR-19a-3p, hsa-miR-31-3p, hsa-miR-6745, hsa-miR-6727-3p, hsa-miR-6778-3p, hsa-miR-765, hsa-miR-152-3p, hsa-miR-4757-5p, hsa-miR-4446-5p, hsa-miR-7856-5p, hsa-miR-7157-5p, hsa-miR-6756-5p, hsa-miR-202-3p, hsa-miR-548ba, hsa-miR-4517, hsa-miR-185-5p, hsa-miR-373-5p, hsa-miR-1281, hsa-miR-132-3p, hsa-miR-491-5p, hsa-miR-411-5p, hsa-miR-5698, hsa-miR-3135b,
hsa-miR-4520-3p, hsa-miR-891a-3p, hsa-miR-4438, hsa-miR-6791-3p, hsa-miR-19a-5p, hsa-miR-3176, hsa-miR-29a-5p, hsa-miR-3654, hsa-miR-6890-3p, hsa-miR-892c-5p, hsa-miR-6888-3p, hsa-miR-1293, hsa-miR-129-5p, hsa-miR-6811-3p, hsa-miR-4690-5p, hsa-miR-106a-5p, hsa-miR-4661-3p, hsa-miR-6769a-5p, hsa-miR-2276-3p, hsa-miR-4704-5p, hsa-miR-128-3p, hsa-miR-2116-3p, hsa-miR-548ap-3p, hsa-miR-3148, hsa-miR-371b-5p,
hsa-miR-188-3p, hsa-miR-8086, hsa-miR-6792-3p, hsa-miR-143-5p, hsa-miR-578, hsa-let-7e-5p, hsa-miR-218-5p, hsa-miR-7162-3p, hsa-miR-599, hsa-miR-550a-3-5p, hsa-miR-4742-3p, hsa-miR-589-3p, hsa-miR-484, hsa-miR-4292, hsa-miR-4800-5p, hsa-miR-4659a-3p, hsa-miR-369-3p, hsa-miR-4644, hsa-miR-8063, hsa-miR-4775, hsa-miR-448, hsa-miR-216a-3p, hsa-miR-8052, hsa-miR-548m, hsa-miR-6514-3p,
hsa-miR-1976, hsa-miR-1271-3p, hsa-miR-548at-5p, hsa-miR-3675-3p, hsa-miR-6832-3p, hsa-miR-6794-3p, hsa-miR-6839-3p, hsa-miR-3187-3p, hsa-miR-362-3p, hsa-miR-4733-3p, hsa-miR-603, hsa-miR-4458, hsa-miR-501-5p, hsa-miR-16-5p, hsa-miR-215-5p, hsa-miR-3941, hsa-miR-6788-5p, hsa-miR-20a-5p, hsa-miR-548at-3p, hsa-miR-1260a, hsa-miR-30c-1-3p, hsa-miR-7151-3p, hsa-miR-548ag, hsa-miR-101-3p, hsa-miR-635,
hsa-miR-24-3p, hsa-miR-520e-3p, hsa-miR-7974, hsa-miR-1288-3p, hsa-miR-552-3p, hsa-miR-616-5p, hsa-miR-3159, hsa-miR-320a-3p, hsa-miR-302a-3p, hsa-miR-329-3p, hsa-miR-3130-3p, hsa-miR-4772-3p, hsa-miR-488-5p, hsa-miR-6821-3p, hsa-miR-8485, hsa-miR-548t-3p, hsa-miR-6504-3p, hsa-miR-383-3p, hsa-miR-3145-3p, hsa-miR-320b, hsa-miR-3192-3p, hsa-miR-4728-5p, hsa-miR-4477a, hsa-miR-6868-3p, hsa-miR-6821-5p,
hsa-miR-6881-3p, hsa-miR-551b-5p, hsa-miR-1307-3p, hsa-miR-6766-5p, hsa-miR-623, hsa-miR-3664-5p, hsa-miR-660-3p, hsa-miR-3661, hsa-miR-7114-5p, hsa-miR-4306, hsa-miR-5693, hsa-miR-4755-5p, hsa-let-7c-5p, hsa-miR-6823-5p, hsa-miR-6774-5p, hsa-miR-3138, hsa-miR-4524b-3p, hsa-miR-4762-3p, hsa-miR-302c-3p, hsa-miR-450a-1-3p, hsa-miR-4478, hsa-miR-19b-3p, hsa-miR-4313, hsa-miR-20b-5p, hsa-miR-199b-5p,
hsa-miR-3161, hsa-miR-4638-5p, hsa-miR-5197-5p, hsa-miR-7160-5p, hsa-miR-6857-3p, hsa-miR-6799-5p, hsa-miR-301a-3p, hsa-miR-2355-3p, hsa-miR-876-3p, hsa-miR-4695-3p, hsa-miR-4639-5p, hsa-miR-19b-1-5p, hsa-miR-3122, hsa-miR-3170, hsa-miR-877-3p, hsa-miR-186-3p, hsa-let-7b-5p, hsa-miR-125b-2-3p, hsa-miR-4652-3p, hsa-miR-6780a-5p, hsa-miR-106b-5p, hsa-miR-9-3p, hsa-miR-3671, hsa-miR-4786-5p, hsa-miR-4711-5p,
hsa-miR-23b-5p, hsa-miR-4429, hsa-let-7f-5p, hsa-miR-15b-5p, hsa-miR-148b-3p, hsa-miR-4454, hsa-miR-3199, hsa-miR-4722-3p, hsa-miR-4295, hsa-miR-302b-3p, hsa-miR-19b-2-5p, hsa-miR-3156-3p, hsa-miR-5193, hsa-miR-513b-5p, hsa-miR-194-3p, hsa-miR-6832-5p, hsa-miR-4646-3p, hsa-miR-6748-5p, hsa-miR-4638-3p, hsa-miR-520a-3p, hsa-miR-7107-5p, hsa-miR-5590-3p, hsa-miR-6747-3p, hsa-miR-605-5p, hsa-miR-4317,
hsa-miR-766-5p, hsa-miR-4252, hsa-miR-588, hsa-miR-122-5p, hsa-miR-320d, hsa-miR-6883-5p, hsa-miR-564, hsa-miR-590-3p, hsa-miR-500a-5p, hsa-miR-211-5p, hsa-miR-23a-5p, hsa-miR-6807-5p, hsa-miR-6501-5p, hsa-miR-516a-5p, hsa-let-7d-5p, hsa-miR-1267, hsa-miR-34a-5p, hsa-miR-3688-3p, hsa-miR-1911-5p, hsa-miR-192-5p, hsa-miR-887-5p, hsa-miR-92a-2-5p, hsa-miR-30d-5p, hsa-miR-374a-5p, hsa-miR-485-5p,
hsa-miR-93-5p, hsa-miR-6746-3p, hsa-miR-4726-3p, hsa-miR-8064, hsa-miR-520d-3p, hsa-miR-18a-3p, hsa-miR-6499-3p, hsa-miR-4500, hsa-miR-183-5p, hsa-miR-1269b, hsa-miR-26a-5p, hsa-miR-372-5p, hsa-miR-6074, hsa-miR-4716-5p, hsa-miR-6790-3p, hsa-miR-4717-5p, hsa-miR-889-3p, hsa-miR-4643, hsa-miR-24-2-5p, hsa-miR-4715-3p, hsa-miR-137-3p, hsa-miR-6741-3p, hsa-miR-3926, hsa-miR-654-5p, hsa-miR-3679-3p,
hsa-miR-4662a-3p, hsa-miR-3922-3p, hsa-miR-3622b-5p, hsa-miR-30a-5p, hsa-miR-6856-3p, hsa-miR-3666, hsa-miR-7106-5p, hsa-miR-365b-5p, hsa-miR-214-5p, hsa-miR-205-5p, hsa-miR-665, hsa-miR-5692c, hsa-miR-378a-5p, hsa-miR-4435, hsa-miR-181c-5p, hsa-miR-6814-5p, hsa-miR-1224-3p, hsa-miR-6884-5p, hsa-miR-4284, hsa-miR-324-3p, hsa-miR-548as-3p, hsa-miR-4310, hsa-miR-520h, hsa-miR-1284, hsa-miR-181b-5p,
hsa-miR-6729-3p, hsa-miR-619-5p, hsa-miR-4740-5p, hsa-miR-4436b-5p, hsa-miR-149-3p, hsa-miR-1269a, hsa-miR-1296-3p, hsa-miR-98-5p, hsa-miR-6741-5p, hsa-miR-4699-3p, hsa-miR-498-5p, hsa-miR-4682, hsa-miR-526b-3p, hsa-miR-3689a-3p, hsa-miR-4430, hsa-miR-548ai, hsa-miR-5002-5p, hsa-miR-492, hsa-miR-455-5p, hsa-miR-17-5p, hsa-miR-204-5p, hsa-miR-3940-5p, hsa-miR-3619-3p, hsa-miR-6780a-3p, hsa-miR-30b-5p,
hsa-miR-30c-2-3p, hsa-miR-1260b, hsa-miR-744-3p, hsa-miR-4743-3p, hsa-miR-3920, hsa-miR-454-3p, hsa-miR-30e-5p, hsa-let-7a-5p, hsa-miR-3689c, hsa-miR-373-3p, hsa-miR-199a-5p, hsa-miR-6875-3p, hsa-miR-4474-3p, hsa-miR-150-5p, hsa-miR-15a-3p, hsa-miR-433-3p, hsa-miR-6890-5p, hsa-miR-520g-3p, hsa-miR-1295b-3p, hsa-miR-148a-3p, hsa-miR-330-3p, hsa-miR-5583-3p, hsa-miR-142-5p, hsa-miR-4474-5p, hsa-miR-4524a-3p,
hsa-miR-1825, hsa-miR-570-3p, hsa-miR-3652, hsa-miR-193b-3p, hsa-miR-301b-3p, hsa-miR-4776-5p, hsa-miR-4291, hsa-miR-6849-3p, hsa-miR-520c-3p, hsa-miR-506-5p, hsa-miR-455-3p, hsa-miR-6894-5p, hsa-miR-519d-3p, hsa-miR-5704, hsa-miR-1234-3p, hsa-miR-3934-5p, hsa-miR-520b-3p, hsa-miR-340-5p, hsa-miR-1273h-5p, hsa-miR-130b-3p, hsa-miR-6855-5p, hsa-miR-6749-3p, hsa-let-7g-5p, hsa-miR-193b-5p, hsa-miR-6791-5p,
hsa-miR-6888-5p, hsa-miR-6744-3p, hsa-miR-631, hsa-miR-6742-3p, hsa-miR-6767-3p, hsa-miR-5192, hsa-miR-3658, hsa-miR-6804-5p, hsa-miR-3912-5p, hsa-miR-3681-3p, hsa-miR-215-3p, hsa-miR-140-3p, hsa-miR-1277-5p, hsa-miR-331-3p, hsa-miR-4642, hsa-miR-541-3p, hsa-miR-30c-5p, hsa-miR-615-3p, hsa-miR-8081, hsa-miR-4639-3p, hsa-miR-6513-5p, hsa-miR-367-5p, hsa-miR-1972, hsa-miR-500b-3p, hsa-miR-3909,
hsa-miR-130a-3p, hsa-miR-26b-5p, hsa-miR-6787-3p, hsa-miR-302d-3p, hsa-miR-1264, hsa-miR-136-5p, hsa-miR-145-3p, hsa-miR-6769b-5p, hsa-miR-4483, hsa-miR-363-5p, hsa-miR-372-3p, hsa-miR-6773-3p, hsa-miR-302e, hsa-miR-562, hsa-miR-4731-3p, hsa-miR-4781-3p, hsa-miR-548aa, hsa-miR-5697, hsa-miR-155-5p, hsa-miR-4515, hsa-miR-4659b-3p, hsa-miR-8057, hsa-miR-7977, hsa-miR-125a-3p, hsa-miR-7847-3p,
hsa-miR-2113, hsa-miR-6835-3p, hsa-miR-335-5p, hsa-miR-4801, hsa-miR-6852-3p, hsa-miR-4450, hsa-miR-141-5p, hsa-miR-4507, hsa-miR-8076, hsa-miR-6785-5p, hsa-miR-1245b-3p, hsa-miR-6878-3p, hsa-miR-504-3p
